Organism: Homo sapiens
Source: Harmonizome dataset HPO Gene-Disease Associations
Set type: phenotype
Association: gene-phenotype associations by mapping disease genes to disease phenotypes
Measurement: association by data aggregation

Genes (73):
- AARS2 (alanyl-tRNA synthetase 2, mitochondrial)
- ACAT2 (acetyl-CoA acetyltransferase 2)
- ADAMTS13 (ADAM metallopeptidase with thrombospondin type 1 motif 13)
- AGK (acylglycerol kinase)
- AIFM1 (apoptosis inducing factor mitochondria associated 1)
- ATPAF2 (ATP synthase mitochondrial F1 complex assembly factor 2)
- BCS1L (BCS1 ubiquinol-cytochrome c reductase complex chaperone)
- CA5A (carbonic anhydrase 5A)
- COA5 (cytochrome c oxidase assembly factor 5)
- COQ9 (coenzyme Q9)
- COX10 (cytochrome c oxidase assembly factor heme A:farnesyltransferase COX10)
- COX14 (cytochrome c oxidase assembly factor COX14)
- COX15 (cytochrome c oxidase assembly factor COX15)
- COX20 (cytochrome c oxidase assembly factor COX20)
- COX6B1 (cytochrome c oxidase subunit 6B1)
- CYC1 (cytochrome c1)
- EARS2 (glutamyl-tRNA synthetase 2, mitochondrial)
- FARS2 (phenylalanyl-tRNA synthetase 2, mitochondrial)
- FASTKD2 (FASTK mitochondrial RNA regulator 2)
- FBXL4 (F-box and leucine rich repeat protein 4)
- FOXRED1 (FAD dependent oxidoreductase domain containing 1)
- GFM1 (G elongation factor mitochondrial 1)
- GYS2 (glycogen synthase 2)
- ISCU (iron-sulfur cluster assembly enzyme)
- LDHA (lactate dehydrogenase A)
- LIAS (lipoic acid synthetase)
- LRPPRC (leucine rich pentatricopeptide repeat containing)
- LYRM7 (LYR motif containing 7)
- MPC1 (mitochondrial pyruvate carrier 1)
- MRPL3 (mitochondrial ribosomal protein L3)
- MRPL44 (mitochondrial ribosomal protein L44)
- MRPS16 (mitochondrial ribosomal protein S16)
- MRPS22 (mitochondrial ribosomal protein S22)
- MTFMT (mitochondrial methionyl-tRNA formyltransferase)
- MTO1 (mitochondrial tRNA translation optimization 1)
- MTRFR (mitochondrial translation release factor in rescue)
- NDUFA10 (NADH:ubiquinone oxidoreductase subunit A10)
- NDUFA12 (NADH:ubiquinone oxidoreductase subunit A12)
- NDUFA2 (NADH:ubiquinone oxidoreductase subunit A2)
- NDUFA9 (NADH:ubiquinone oxidoreductase subunit A9)
- NDUFAF2 (NADH:ubiquinone oxidoreductase complex assembly factor 2)
- NDUFAF6 (NADH:ubiquinone oxidoreductase complex assembly factor 6)
- NDUFS3 (NADH:ubiquinone oxidoreductase core subunit S3)
- NDUFS4 (NADH:ubiquinone oxidoreductase subunit S4)
- NDUFS7 (NADH:ubiquinone oxidoreductase core subunit S7)
- NDUFS8 (NADH:ubiquinone oxidoreductase core subunit S8)
- OGDH (oxoglutarate dehydrogenase)
- PC (pyruvate carboxylase)
- PDHA1 (pyruvate dehydrogenase E1 subunit alpha 1)
- PDSS1 (decaprenyl diphosphate synthase subunit 1)
- PDSS2 (decaprenyl diphosphate synthase subunit 2)
- PET100 (PET100 cytochrome c oxidase chaperone)
- PNPO (pyridoxamine 5'-phosphate oxidase)
- POLG (DNA polymerase gamma, catalytic subunit)
- POLG2 (DNA polymerase gamma 2, accessory subunit)
- PUS1 (pseudouridine synthase 1)
- RARS2 (arginyl-tRNA synthetase 2, mitochondrial)
- RMND1 (required for meiotic nuclear division 1 homolog)
- SCO2 (synthesis of cytochrome C oxidase 2)
- SDHA (succinate dehydrogenase complex flavoprotein subunit A)
- SDHAF1 (succinate dehydrogenase complex assembly factor 1)
- SERAC1 (serine active site containing 1)
- SFXN4 (sideroflexin 4)
- SURF1 (SURF1 cytochrome c oxidase assembly factor)
- TACO1 (translational activator of cytochrome c oxidase I)
- TARS2 (threonyl-tRNA synthetase 2, mitochondrial)
- TMEM70 (transmembrane protein 70)
- TRMU (tRNA mitochondrial 2-thiouridylase)
- TSFM (Ts translation elongation factor, mitochondrial)
- TWNK (twinkle mtDNA helicase)
- UQCRC2 (ubiquinol-cytochrome c reductase core protein 2)
- UQCRQ (ubiquinol-cytochrome c reductase complex III subunit VII)
- YARS2 (tyrosyl-tRNA synthetase 2)

Set: increased serum lactate
Abnormally increased level of blood lactate (2-hydroxypropanoic acid). Lactate is produced from pyruvate by lactate dehydrogenase during normal metabolism. (Human Phenotype Ontology, HP_0002151)
Link: http://compbio.charite.de/hpoweb/showterm?id=HP:0002151
